serine-type endopeptidase inhibitor activity
Mus musculus, Gene Ontology annotations

Binds to and stops, prevents or reduces the activity of a serine-type endopeptidase.

Identifier: GO:0004867
Parent terms: is a endopeptidase inhibitor activity
Aspect: molecular function
Evidence codes: IBA biological aspect of ancestor; IDA direct assay; IEA electronic annotation; IMP mutant phenotype; ISA sequence alignment; ISM sequence model; ISO sequence orthology; ISS sequence or structural similarity; NAS non-traceable author statement

Genes annotated directly (22):
- Gm36368 (predicted gene, 36368): enables, IBA; IEA
- Spink6 (serine peptidase inhibitor, Kazal type 6): enables, IDA (has input Klk1b5) PMID:24352040; IEA; IBA; ISM PMID:24352040
- Serpina1b (serine (or cysteine) preptidase inhibitor, clade A, member 1B): enables, IMP PMID:15516792; IEA; IBA; ISO
- Serpinb6a (serine (or cysteine) peptidase inhibitor, clade B, member 6a): enables, NAS PMID:16175637; IEA; IBA; ISO
- Aplp2 (amyloid beta precursor-like protein 2): enables, ISO
- Serpina5 (serine (or cysteine) peptidase inhibitor, clade A, member 5): enables, IEA; ISS; IBA; ISO
- Serpine1 (serine (or cysteine) peptidase inhibitor, clade E, member 1): enables, IDA PMID:15328353; IEA; IBA; ISO
- Serpinb3c (serine (or cysteine) peptidase inhibitor, clade B, member 3C): enables, IDA PMID:9828132; IEA; ISO
- Serping1 (serine (or cysteine) peptidase inhibitor, clade G, member 1): enables, IDA PMID:9199246; IEA; ISS; IBA; 1 more
- Serpinb12 (serine (or cysteine) peptidase inhibitor, clade B (ovalbumin), member 12): enables, IEA; IBA; ISO; ISS PMID:11604408
- Serpinb3b (serine (or cysteine) peptidase inhibitor, clade B (ovalbumin), member 3B): enables, IDA PMID:15203214; IEA; ISO
- Spint1 (serine protease inhibitor, Kunitz type 1): enables, IEA; IBA; ISO; ISO PMID:29976755
- Spink1 (serine peptidase inhibitor, Kazal type 1): enables, IDA PMID:18715980; IMP (occurs in pancreas) PMID:20110462; IDA PMID:22228629; IEA; 1 more
- Serpinb9 (serine (or cysteine) peptidase inhibitor, clade B, member 9): enables, IMP PMID:16618603; IMP PMID:17878334; IEA; ISO
- Serpinb1b (serine (or cysteine) peptidase inhibitor, clade B, member 1b): contributes to, IDA PMID:12189154 | enables, IEA; ISO
- Slpi (secretory leukocyte peptidase inhibitor): enables, ISS; IBA; IEA; ISO
- Hrg (histidine-rich glycoprotein): enables, IMP (occurs in blood; has input F2) PMID:15869579; IBA
- Serpina9 (serine (or cysteine) peptidase inhibitor, clade A (alpha-1 antiproteinase, antitrypsin), member 9): enables, IEA; ISS; IBA; ISO
- Pcsk1n (proprotein convertase subtilisin/kexin type 1 inhibitor): enables, IDA PMID:10632593; IBA
- Serpinb1c (serine (or cysteine) peptidase inhibitor, clade B, member 1c): enables, IBA; ISO
- Wfdc2 (WAP four-disulfide core domain 2): enables, IBA; ISO
- Serpine2 (serine (or cysteine) peptidase inhibitor, clade E, member 2): enables, IMP (occurs in seminal vesicle gland secretion) PMID:11248026; IMP PMID:19855083; IEA; ISO; 1 more

Genes annotated directly: enables, IEA; IBA (28):
Agt Serpina10 Serpina11 Serpina12 Serpina16 Serpina1f Serpina3a Serpina3b Serpina3c Serpina3f Serpina3g Serpina3i Serpina3j Serpina3k Serpina3m Serpina3n Serpina6 Serpina7 Serpinb11 Serpinb2 Serpinb5 Serpinb7 Serpind1 Serpine3 Serpinf1
Serpinh1 Tfpi Tfpi2

Genes annotated directly: enables, IEA; IBA; ISO (18):
- Serpinf2 (serine (or cysteine) peptidase inhibitor, clade F, member 2)
- Ambp (alpha 1 microglobulin/bikunin precursor)
- Serpinb6e (serine (or cysteine) peptidase inhibitor, clade B, member 6e)
- Serpini1 (serine (or cysteine) peptidase inhibitor, clade I, member 1)
- Serpina1d (serine (or cysteine) peptidase inhibitor, clade A, member 1D)
- Serpinb6c (serine (or cysteine) peptidase inhibitor, clade B, member 6c)
- Serpinb8 (serine (or cysteine) peptidase inhibitor, clade B, member 8)
- Serpinb9c (serine (or cysteine) peptidase inhibitor, clade B, member 9c)
- Serpinb1a (serine (or cysteine) peptidase inhibitor, clade B, member 1a)
- Serpina1c (serine (or cysteine) peptidase inhibitor, clade A, member 1C)
- Serpinb3a (serine (or cysteine) peptidase inhibitor, clade B (ovalbumin), member 3A)
- Serpini2 (serine (or cysteine) peptidase inhibitor, clade I, member 2)
- Serpina1a (serine (or cysteine) peptidase inhibitor, clade A, member 1A)
- Serpinc1 (serine (or cysteine) peptidase inhibitor, clade C (antithrombin), member 1)
- Serpina1e (serine (or cysteine) peptidase inhibitor, clade A, member 1E)
- Spint2 (serine protease inhibitor, Kunitz type 2)
- Spink12 (serine peptidase inhibitor, Kazal type 12)
- Serpinb9h (serine (or cysteine) peptidase inhibitor, clade B, member 9h)

Genes annotated directly: enables, IBA (13):
Wfdc11 Wfdc3 Wfdc18 Spink7 Wfdc12 Mansc4 Wfdc15a Wfdc9 Wfdc15b Wfdc13 Wfdc16 Wap Wfdc21

Genes annotated directly: enables, IEA (32):
- Agrn (agrin)
- Col28a1 (collagen, type XXVIII, alpha 1)
- Col6a3 (collagen, type VI, alpha 3)
- Col7a1 (collagen, type VII, alpha 1)
- Crim1 (cysteine rich transmembrane BMP regulator 1)
- Eppin (epididymal peptidase inhibitor)
- Fst (follistatin)
- Gm10267 (predicted gene 10267)
- Itih1 (inter-alpha trypsin inhibitor, heavy chain 1)
- Itih2 (inter-alpha trypsin inhibitor, heavy chain 2)
- Itih3 (inter-alpha trypsin inhibitor, heavy chain 3)
- Itih4 (inter alpha-trypsin inhibitor, heavy chain 4)
- Itih5 (inter-alpha-trypsin inhibitor, heavy chain 5)
- Itih6 (inter-alpha-trypsin inhibitor heavy chain family member 6)
- Papln (papilin, proteoglycan-like sulfated glycoprotein)
- Serpinb13 (serine (or cysteine) peptidase inhibitor, clade B (ovalbumin), member 13)
- Slco1a7 (solute carrier organic anion transporter family, member 1a7)
- Slco1a8 (solute carrier organic anion transporter family, member 1a8)
- Slco5a1 (solute carrier organic anion transporter family, member 5A1)
- Slco6d1 (solute carrier organic anion transporter family, member 6d1)
- Spink10 (serine peptidase inhibitor, Kazal type 10)
- Spink14 (serine peptidase inhibitor, Kazal type 14)
- Spink2 (serine peptidase inhibitor, Kazal type 2)
- Spink4 (serine peptidase inhibitor, Kazal type 4)
- Spint3 (serine peptidase inhibitor, Kunitz type, 3)
- Spint4 (serine protease inhibitor, Kunitz type 4)
- Spint5 (serine protease inhibitor, Kunitz type 5)
- Wfdc6a (WAP four-disulfide core domain 6A)
- Wfdc6b (WAP four-disulfide core domain 6B)
- Wfdc8 (WAP four-disulfide core domain 8)
- Wfikkn1 (WAP, FS, Ig, KU, and NTR-containing protein 1)
- Wfikkn2 (WAP, follistatin/kazal, immunoglobulin, kunitz and netrin domain containing 2)

Genes annotated directly: enables, IEA; ISO (13):
- Serpinb6b (serine (or cysteine) peptidase inhibitor, clade B, member 6b)
- Serpinb6d (serine (or cysteine) peptidase inhibitor, clade B, member 6d)
- Serpinb9g (serine (or cysteine) peptidase inhibitor, clade B, member 9g)
- Anxa2 (annexin A2)
- Serpinb9b (serine (or cysteine) peptidase inhibitor, clade B, member 9b)
- Serpinb9f (serine (or cysteine) peptidase inhibitor, clade B, member 9f)
- App (amyloid beta precursor protein)
- Serpinb9d (serine (or cysteine) peptidase inhibitor, clade B, member 9d)
- A2m (alpha-2-macroglobulin)
- Furin (furin, paired basic amino acid cleaving enzyme)
- Spink5 (serine peptidase inhibitor, Kazal type 5)
- Serpinb9e (serine (or cysteine) peptidase inhibitor, clade B, member 9e)
- Serpinb3d (serine (or cysteine) peptidase inhibitor, clade B (ovalbumin), member 3D)

Shown not to apply (1):
- Serpinb1c : enables, ISA PMID:12189154
